Organism: Rattus norvegicus
Source: Gene Ontology annotations
Aspect: biological process
Evidence codes: ISO sequence orthology; ISS sequence or structural similarity

Genes annotated directly (5):
- Anxa1 (annexin A1): involved in, ISS; ISO
- Ccl19 (C-C motif chemokine ligand 19): involved in, ISO
- Hlx (H2.0-like homeobox): acts upstream of or within, ISO
- Ripk2 (receptor-interacting serine-threonine kinase 2): acts upstream of or within, ISO
- Socs5 (suppressor of cytokine signaling 5): involved in, ISO

GO term: positive regulation of T-helper 1 cell differentiation
Any process that activates or increases the frequency, rate or extent of T-helper 1 cell differentiation.
Identifier: GO:0045627
Synonyms: up regulation of T-helper 1 cell differentiation; up-regulation of T-helper 1 cell differentiation; upregulation of T-helper 1 cell differentiation
Parent terms: is a positive regulation of immune effector process; is a positive regulation of T-helper cell differentiation; is a regulation of T-helper 1 cell differentiation
Regulates: positively regulates T-helper 1 cell differentiation
